Organism: Caenorhabditis elegans
Source: WormEnrichr library GO Biological Process GeneRIF Predicted zscore
Set type: genes predicted for the term from their co-expression with genes already linked to it

Genes (200):
par-1, K10C3.4, F53B3.3, unc-44, cfi-1, clec-78, gogo-1, unc-2, set-16, chd-3, egl-27, tub-2, miz-1, ldb-1, chd-7, daf-19, W01C8.5, sam-10, pqn-41, syd-1, crb-1, rga-2, cnt-2, F46H5.4, Y50D7A.8,
mig-6, gck-4, lam-2, zag-1, rga-9, clc-8, osg-1, unc-5, jmjd-3.1, frm-7, ztf-6, fmil-1, gei-8, plx-1, che-3, let-526, syd-2, F52G3.1, dep-1, T28D6.4, grdn-1, apa-2, vps-50, toca-1, Y39G10AR.11,
scd-1, K09F5.6, F53B3.5, cam-1, wdfy-3, unc-51, mig-38, vab-3, fln-2, tol-1, chts-1, arrd-4, dnbp-1, rsf-1, set-19, sma-1, dlg-1, cdh-9, unc-53, mig-10, syg-2, lrp-2, rbc-1, sup-37, ddr-2,
igcm-1, sax-3, zfh-2, B0353.1, nlr-1, col-99, ncam-1, jac-1, Y75B8A.6, unc-33, dex-1, igcm-3, ptrn-1, klc-2, ssl-1, fdgt-1, unc-16, rpm-1, shn-1, syd-9, magi-1, ten-1, ajm-1, alg-1, exc-7,
pry-1, wdr-62, ddr-1, atgp-1, slo-1, frm-5.1, D2005.6, sec-16A.2, rig-1, vab-1, vab-15, unc-83, afd-1, lgl-1, myrf-2, dys-1, R03H10.2, fmi-1, hlb-1, syg-1, pha-4, Y64G10A.7, lad-2, ptp-3, sup-26,
cst-2, unc-34, gpb-1, plx-2, tag-278, vab-10, F07C6.4, ZK287.1, lin-59, sma-9, ebax-1, hbl-1, bam-2, gap-2, F10G8.8, eps-8, mel-11, W03G11.4, tln-1, lin-14, bug-1, gldi-9, din-1, blmp-1, F47G4.4,
nab-1, max-1, src-1, col-76, B0198.3, ptp-1, C06B8.7, dgn-1, cbp-1, R09E10.5, F25F8.1, F26F12.3, mab-20, madd-2, egl-46, hmr-1, pis-1, ced-11, egl-44, egl-30, nhr-119, ephx-1, lron-11, epi-1, unc-70,
cdh-3, hst-3.2, spc-1, Y43F8C.3, zoo-1, hda-4, cdh-5, ebp-1, toe-4, aat-3, lin-17, cdh-1, egl-19, smp-1, dip-2, lrch-1, rho-1, ttyh-1, pqn-87, unc-73, aex-3, ttx-1, bris-1, enpl-1, zfp-1

Set: motor neuron migration (GO:0097475)
